GO term: embryo development ending in birth or egg hatching
Species: Rattus norvegicus
Database: Gene Ontology annotations
Description: The process whose specific outcome is the progression of an embryo over time, from zygote formation until the end of the embryonic life stage. The end of the embryonic life stage is organism-specific and may be somewhat arbitrary; for mammals it is usually considered to be birth, for insects the hatching of the first instar larva from the eggshell.
Identifier: GO:0009792
Parent terms: is a embryo development; is a animal gross anatomical part developmental process
Child terms with annotated genes: chordate embryonic development (884); embryonic process involved in female pregnancy (10); fetal process involved in parturition (3)
Aspect: biological process
Further genes annotated only to more specific terms: 885
Evidence codes: IDA direct assay; IEA electronic annotation; IMP mutant phenotype; ISO sequence orthology; ISS sequence or structural similarity

Genes annotated directly (7):
- Ace (angiotensin I converting enzyme): involved in, IMP PMID:1784836
- Akirin2 (akirin 2): involved in, ISO
- Cdk5r1 (cyclin-dependent kinase 5 regulatory subunit 1): involved in, IDA PMID:11276227
- Fgf2 (fibroblast growth factor 2): involved in, IMP PMID:19476451
- Osr2 (odd-skipped related transcription factor 2): involved in, ISS; ISO
- Scel (sciellin): involved in, ISO
- Tgfb2 (transforming growth factor, beta 2): involved in, IEA

Genes annotated directly: acts upstream of or within, ISO (6):
- Fgf8 (fibroblast growth factor 8)
- Evx1 (even-skipped homeobox 1)
- Fxn (frataxin)
- Sebox (SEBOX homeobox)
- Tp53 (tumor protein p53)
- Tp53bp2 (tumor protein p53 binding protein, 2)

Genes annotated directly: involved in, IEA; ISO (5):
- Camsap3 (calmodulin regulated spectrin-associated protein family, member 3)
- Hus1 (HUS1 checkpoint clamp component)
- Rictor (RPTOR independent companion of MTOR, complex 2)
- Stox2 (storkhead box 2)
- Ubr3 (ubiquitin protein ligase E3 component n-recognin 3)
